# autosomal recessive dyskeratosis congenita 3

Organism: Rattus norvegicus
Source: Alliance of Genome Resources disease annotations
Evidence codes: IEA electronic annotation

A dyskeratosis congenita that has material basis in an autosomal recessive mutation of the WRAP53 gene on chromosome 17p13.1.

Associated genes (1):
- Wrap53 (WD repeat containing, antisense to TP53): implicated via orthology, IEA based on WRAP53 (Hsa)

Identifier: DOID:0070019
Synonyms: DKCB3; WRAP53-RELATED CONDITION
Parent terms: is a Autosomal Recessive Dyskeratosis Congenita
